# B cell proliferation involved in immune response

Organism: Rattus norvegicus
Source: Gene Ontology annotations
Aspect: biological process
Evidence codes: IBA biological aspect of ancestor; IEA electronic annotation; ISO sequence orthology

The expansion of a B cell population by cell division following B cell activation during an immune response.

Genes annotated directly (2):
- Cd19 (CD19 molecule): involved in, IEA; ISO
- Gapt (Grb2-binding adaptor protein, transmembrane): acts upstream of or within, ISO | involved in, IBA

Genes annotated directly: acts upstream of or within, ISO (4):
- Plcl2 (phospholipase C-like 2)
- Tlr4 (toll-like receptor 4)
- Abl1 (ABL proto-oncogene 1, non-receptor tyrosine kinase)
- Cd180 (CD180 molecule)

Identifier: GO:0002322
Parent terms: is a B cell activation involved in immune response; is a B cell proliferation
